Relations of Homo sapiens ATPSCKMT in curated interaction databases, through Pathway Commons

ATPSCKMT interacts with HNRNPH1 (BioGRID) [PMID 26760575]; MEOX2 (BioGRID) [PMID 32296183]; PCK1 (BioGRID) [PMID 33961781]; POTEF (BioGRID) [PMID 33961781]; POTEI (BioGRID) [PMID 33961781]; S100A3 (BioGRID) [PMID 33961781]; SUFU (BioGRID) [PMID 33961781]; TRIM25 (BioGRID) [PMID 29117863]; VSIG8 (BioGRID) [PMID 33961781].